cycles
Homo sapiens, Harmonizome dataset GeneRIF Biological Term Annotations

Set type: biological term
Association: gene-biological term associations from literature-supported statements describing functions of genes
Measurement: association by literature curation

Genes (88):
- ACKR3 (atypical chemokine receptor 3)
- ACTA1 (actin alpha 1, skeletal muscle)
- ACTR2 (actin related protein 2)
- ACTR3 (actin related protein 3)
- ADM (adrenomedullin)
- AMH (anti-Mullerian hormone)
- ANGPT2 (angiopoietin 2)
- APP (amyloid beta precursor protein)
- ARF1 (ARF GTPase 1)
- ARF6 (ARF GTPase 6)
- CCL2 (C-C motif chemokine ligand 2)
- CCL3 (C-C motif chemokine ligand 3)
- CCR2 (C-C motif chemokine receptor 2)
- CCR5 (C-C motif chemokine receptor 5)
- CD82 (CD82 molecule)
- CHMP4A (charged multivesicular body protein 4A)
- CLPP (caseinolytic mitochondrial matrix peptidase proteolytic subunit)
- CLPX (caseinolytic mitochondrial matrix peptidase chaperone subunit X)
- COMT (catechol-O-methyltransferase)
- CRP (C-reactive protein)
- CTH (cystathionine gamma-lyase)
- CTTN (cortactin)
- CYB5A (cytochrome b5 type A)
- CYLD (CYLD lysine 63 deubiquitinase)
- CYP11B2 (cytochrome P450 family 11 subfamily B member 2)
- CYP17A1 (cytochrome P450 family 17 subfamily A member 1)
- CYP1A2 (cytochrome P450 family 1 subfamily A member 2)
- EDEM1 (ER degradation enhancing alpha-mannosidase like protein 1)
- EDN1 (endothelin 1)
- EGFR (epidermal growth factor receptor)
- EPB41 (erythrocyte membrane protein band 4.1)
- ERP44 (endoplasmic reticulum protein 44)
- FAS (Fas cell surface death receptor)
- FMR1 (fragile X messenger ribonucleoprotein 1)
- FSCN2 (fascin actin-bundling protein 2, retinal)
- FSHR (follicle stimulating hormone receptor)
- GNL3 (G protein nucleolar 3)
- GOSR2 (golgi SNAP receptor complex member 2)
- GPR174 (G protein-coupled receptor 174)
- HIF1A (hypoxia inducible factor 1 subunit alpha)
- HLF (HLF transcription factor, PAR bZIP family member)
- IGF1 (insulin like growth factor 1)
- IGF2 (insulin like growth factor 2)
- IGFBP1 (insulin like growth factor binding protein 1)
- IGFBP3 (insulin like growth factor binding protein 3)
- IL15 (interleukin 15)
- IL18 (interleukin 18)
- IL7R (interleukin 7 receptor)
- INHA (inhibin subunit alpha)
- INHBB (inhibin subunit beta B)
- ITGA1 (integrin subunit alpha 1)
- ITGA4 (integrin subunit alpha 4)
- ITGB3 (integrin subunit beta 3)
- KDM6A (lysine demethylase 6A)
- LEP (leptin)
- LEPQTL1 (Leptin, serum levels of)
- LIF (LIF interleukin 6 family cytokine)
- LRRK1 (leucine rich repeat kinase 1)
- MMP2 (matrix metallopeptidase 2)
- MUC1 (mucin 1, cell surface associated)
- MUC16 (mucin 16, cell surface associated)
- PAEP (progestagen associated endometrial protein)
- PAPSS1 (3'-phosphoadenosine 5'-phosphosulfate synthase 1)
- PCNA (proliferating cell nuclear antigen)
- PER1 (period circadian regulator 1)
- POLD3 (DNA polymerase delta 3, accessory subunit)
- POLR2A (RNA polymerase II subunit A)
- RAD51 (RAD51 recombinase)
- RAP1A (RAP1A, member of RAS oncogene family)
- RAP1B (RAP1B, member of RAS oncogene family)
- RBP3 (retinol binding protein 3)
- RELA (RELA proto-oncogene, NF-kB subunit)
- RLN1 (relaxin 1)
- RRM2B (ribonucleotide reductase regulatory TP53 inducible subunit M2B)
- SHMT1 (serine hydroxymethyltransferase 1)
- SHMT2 (serine hydroxymethyltransferase 2)
- SLC6A3 (solute carrier family 6 member 3)
- SNCA (synuclein alpha)
- SNX20 (sorting nexin 20)
- SULT1E1 (sulfotransferase family 1E member 1)
- TEK (TEK receptor tyrosine kinase)
- TLR3 (toll like receptor 3)
- TOP2A (DNA topoisomerase II alpha)
- TP53 (tumor protein p53)
- TTR (transthyretin)
- VEGFA (vascular endothelial growth factor A)
- WLS (Wnt ligand secretion mediator)
- ZFYVE28 (zinc finger FYVE-type containing 28)
